microRNA set: ITCH
Species: Homo sapiens
Database: miEAA, miRTarBase mature

microRNAs (22):
- hsa-miR-106b-5p
- hsa-miR-128-3p
- hsa-miR-214-5p
- hsa-miR-8068
- hsa-miR-543
- hsa-miR-3143
- hsa-miR-20b-5p
- hsa-miR-1252-5p
- hsa-miR-541-5p
- hsa-miR-216a-3p
- hsa-miR-127-5p
- hsa-miR-324-3p
- hsa-miR-27b-3p
- hsa-miR-6796-3p
- hsa-miR-302c-5p
- hsa-miR-27a-3p
- hsa-miR-17-5p
- hsa-miR-20a-5p
- hsa-miR-93-5p
- hsa-miR-3681-3p
- hsa-miR-485-5p
- hsa-miR-519d-3p
